Set: regulation of low-density lipoprotein particle receptor biosynthetic process
Species: Homo sapiens
Database: Harmonizome dataset GO Biological Process Annotations
Description: Any process that modulates the frequency, rate or extent of the chemical reactions and pathways resulting in the formation of low-density lipoprotein particle receptors. (Gene Ontology, GO_0045714)
Link: http://amigo.geneontology.org/amigo/term/GO:0045714
Set type: biological process
Association: gene-biological process associations from curated gene annotations
Measurement: association by literature curation

Genes (8):
ADIPOQ, CNPY2, FGF21, HNRNPK, ITGAV, ITGB3, SCAP, SEC24A
